Organism: Mus musculus
Source: miEAA, GO Annotations indirect mature

microRNAs (5):
mmu-miR-1967, mmu-miR-212-5p, mmu-miR-24-3p, mmu-miR-210-3p, mmu-miR-149-5p

microRNA set: regulation of isotype switching to IgG isotypes (GO:0048302)
